# GOBP_EYE_PIGMENTATION

Organism: Homo sapiens
Source: MSigDB 2026.2.Hs, GO biological process

eye pigmentation

Members (10):
DCT, MITF, TYR, HPS3, HPS4, BLOC1S6, GPR143, RAB38, ATP6AP2, TYRP1

Exact source: GO:0048069
